Organism: Homo sapiens
Source: Harmonizome dataset Pathway Commons Protein-Protein Interactions
Set type: interacting protein
Association: protein-protein associations from low-throughput or high-throughput protein-protein interaction data
Measurement: association by data aggregation

Genes (6):
APP TNFRSF13B TNFRSF13C TNFRSF17 TNFSF12 TNFSF13

Gene list: TNFSF13B
tumor necrosis factor (ligand) superfamily, member 13b. The protein encoded by this gene is a cytokine that belongs to the tumor necrosis factor (TNF) ligand family. This cytokine is a ligand for receptors TNFRSF13B/TACI, TNFRSF17/BCMA, and TNFRSF13C/BAFFR. This cytokine is expressed in B cell lineage cells, and acts as a potent B cell activator. It has been also shown to play an important role in the proliferation and differentiation of B cells. Alternatively spliced transcript variants encoding distinct isoforms have been identified. [provided by RefSeq, Mar 2011] (NCBI Entrez Gene Database, 10673)
Link: http://www.ncbi.nlm.nih.gov/gene/10673
